Transcription factor: Hoxa5 (homeobox A5)
Species: Mus musculus
Database: DoRothEA, low-confidence levels D and E
Confidence scale: A (highest, curated) to E (lowest, predicted from motifs or co-expression)

Confidence E, positive mode of regulation (476):
1810030O07Rik, Abi2, Ablim1, Abraxas1, Abtb3, Acvr2b, Adam32, Adamts19, Adh4, Adnp2, Afm, Agpat4, Agtr2, Aimp1, Akap9, Akr1d1, Aldh7a1, Ankrd34a, Anks4b, Anks6, Ap2a1, Arhgap6, Arhgef1, Arrdc4, Arrdc5,
Art4, Atg14, Atp6v0a1, Atp8a1, Babam1, BC061212, BC080695, Bean1, Bex1, Bex2, Bltp1, Bmi1, Bnc2, Bphl, Bsnd, Btg2, Bzw1, C130073F10Rik, C87414, C87499, C87977, Cacnb1, Calb2, Calm1, Capn7,
Capsl, Catsper2, Ccdc159, Ccdc171, Ccdc82, Cckar, Ccnb1ip1, Ccr3, Cd36, Cdh10, Cdo1, Cds2, Cemip2, Cenpa, Cer1, Cfap161, Cfap61, Chid1, Chmp1b, Cldn18, Clec2m, Clec4a1, Clip1, Clmn, CN725425,
Cnot4, Cnot7, Cnr2, Cntrob, Cops3, Cox7b2, Cpne4, Cpped1, Crebrf, Crem, Crnkl1, Csf2ra, Cstf2t, Ctss, Cul3, Cyb5r3, Cyyr1, Dab2, Dcaf10, Ddo, Ddx5, Ddx60, Dhx30, Dhx40, Diaph1,
Dlc1, Dmd, Dmrta2, Dnah6, Dnajc17, Dock9, Dpp10, Dsc1, Dync1i1, Dyrk3, Ece2, Ecsit, Edem1, Ednra, Edrf1, Efcab12, Eif2ak4, Eif3a, Eif4g3, Ell2, Elp2, Elp4, Emb, Enox2, Enpp3,
Eomes, Epb41l5, Ephx1, Epm2aip1, Eps15l1, Erc1, Ereg, Erich3, Esx1, Exph5, Fadd, Faf1, Fam135a, Fam227b, Fcer1a, Fermt1, Fgf20, Fgfrl1, Folr2, Foxk1, Foxp2, Fras1, Frmd3, Fundc2, Fyco1,
Gadl1, Galnt16, Gbp2, Gbp2b, Gdap1l1, Gjc3, Gldc, Glrb, Gopc, Gpd2, Gpm6b, Gpr143, Gpr161, Gria2, Grid2, Gsg1, H2-Q5, H2-T13, H3c15, Hace1, Herc6, Herpud1, Hhip, Hikeshi, Hk1,
Hmgcs2, Hnf1b, Hnrnpc, Hoxa2, Hoxa3, Hoxa4, Hoxa6, Hoxa7, Hoxa9, Hoxb3, Hoxb4, Hoxb5, Hoxb6, Hoxb7, Hoxc4, Hoxd8, Hsd17b2, Htr4, Ibtk, Id2, Id3, Ift80, Igdcc3, Il18, Il20rb,
Ilf2, Insc, Ints13, Ints7, Iqschfp, Kcnt2, Kdm3b, Kif20b, Klhl5, Klhl9, Klrb1, Klrb1a, Klrb1b, Klrb1c, Klrb1f, Klre1, Klrh1, Klri1, Klri2, Klrk1, Kntc1, Krtap1-5, Krtap5-2, Lair1, Larp4,
Lca5l, Lcp1, Lipi, Lmo1, Lnx1, Lrba, Lrrc61, Luc7l, Lyar, Mab21l1, Maea, Marchf9, Marcks, Mars1, Mat2b, Mbd5, Mc2r, Mcm3ap, Mcmbp, Mfsd12, Mfsd6l, Mgat4c, Mgmt, Mlh1, Mon1a,
Mroh7, Mrtfb, Ms4a13, Msantd2, Mterf3, Mtmr10, Myf6, Myh10, Myh13, Myof, Naa40, Naaladl2, Naxe, Ncam1, Ncor1, Nedd4l, Nf1, Nr3c1, Nudcd3, Numb, Oaz3, Olfr403, Olfr43, Oog1, Oog2,
Oog3, Oog4, Or10x1, Or10x4, Or13c25, Or2t44, Or4c102, Or4c123, Or4d6, Or51b6, Or51b6b, Or5v1, Or5v1b, Orc5, Osbpl3, Pard3, Pcdh11x, Pcdhga8, Pde4d, Pde4dip, Pdgfa, Pdhb, Pgap2, Pgr, Phf12,
Phf24, Phgdh, Phtf1, Piezo2, Pkd1l2, Plcb4, Plxdc2, Plxnc1, Pola2, Ppp1r36, Ppp1r42, Ppp4r3a, Ppp5c, Pramel1, Pramel11, Pramel12, Pramel13, Pramel14, Pramel15, Pramel16, Pramel17, Pramel39-ps, Pramel4, Pramel48, Pramel5,
Pramel52-ps, Pramel55, Pramel6, Pramel7, Prdm1, Prpf40a, Psmb5, Psmd5, Ptbp2, Ptgs1, Ptn, Ptpn13, Ptprb, Pus10, Pvrig, Pxylp1, Rad52, Radx, Raf1, Ranbp6, Rapgef4, Rdh8, Rerg, Rgs22, Rmc1,
Rnase12, Rnf133, Robo2, Robo3, Rtn1, Sacm1l, Samd13, Samd4, Scaf11, Schip1, Sdc2, Sdc3, Sdcbp, Sec22a, Serpinb10, Serpinb3a, Serpinb3b, Serpinb3c, Serpinb3d, Serpind1, Sh3bp5, Sh3kbp1, Skap2, Slc16a3, Slc25a19,
Slc2a2, Slc35c1, Slc35g1, Slc39a12, Slc5a10, Slc60a2a, Slc60a2b, Slc60a2c, Slco1a1, Slco1a4, Slco1a5, Slco1a6, Slitrk1, Smarcad1, Smchd1, Sntg1, Snx18, Sostdc1, Spast, Sphk1, Spice1, Spire2, Spmip6, Spocd1, Srpk2,
Srsf11, Stat2, Stk38l, Stmn4, Stpg1, Sult2b1, Syne2, Syt17, Syt3, Sytl3, Tanc2, Tas1r2, Tcea2, Tcta, Tent5c, Tgm5, Tgoln1, Th, Thsd7a, Thsd7b, Tmco6, Tmem131, Tmem165, Tmem26, Tmtc1,
Tmx4, Tnfrsf1b, Tnp1, Top2b, Topors, Tox2, Tox4, Tpo, Trappc3l, Trib2, Trim38, Trmt44, Trp53, Trpm8, Tsga13, Ttc21a, Ttc21b, Ttc39b, Tti2, Txlnb, Tyr, Tyrp1, Ube2i, Uck2, Unc13c,
Uqcrh, Usp11, Usp14, Usp42, Vangl2, Vti1a, Washc2, Wtap, Yap1, Zar1l, Zbtb20, Zfand5, Zfhx4, Zfp12, Zfp263, Zfp281, Zfp385b, Zfp488, Zfp608, Zfp672, Zfp711, Zfp82, Zfy1, Zfy2, Zfyve19,
Zpld1
